# syndromic X-linked intellectual disability Nascimento type

Organism: Rattus norvegicus
Source: Alliance of Genome Resources disease annotations
Evidence codes: IEA electronic annotation

A syndromic X-linked intellectual disability characterized by intellectual disability with dysmorphic features, including large head, synophrys, prominent supraorbital ridges, almond-shaped and deep-set eyes, large ears, wide mouth, myxedematous appearance, hirsutism, abnormal hair whorls, micropenis, and onychodystrophy that has material basis in mutation in the UBE2A gene on chromosome Xq24.

Associated genes (1):
- Ube2a (ubiquitin-conjugating enzyme E2A): implicated via orthology, IEA based on UBE2A (Hsa)

Identifier: DOID:0060820
Synonyms: MRXS30; MRXSN; Nascimento form of syndromic X-linked intellectual developmental disorder; syndromic X-linked intellectual developmental disorder, Nascimento type; syndromic X-linked mental retardation 30; syndromic X-linked mental retardation, Nascimento type
Parent terms: is a syndromic X-linked intellectual disability
